sulfate:bicarbonate antiporter activity
Sus scrofa, Gene Ontology annotations

Enables the transfer of a solute or solutes from one side of a membrane to the other according to the reaction: sulfate(out) + bicarbonate(in) = sulfate(in) + bicarbonate(out).

Identifier: GO:0015383
Synonyms: sulfate:hydrogencarbonate antiporter activity; sulphate:bicarbonate antiporter activity
Parent terms: is a solute:inorganic anion antiporter activity; is a secondary active sulfate transmembrane transporter activity; is a bicarbonate transmembrane transporter activity
Aspect: molecular function
Evidence codes: IEA electronic annotation

Genes annotated directly (1):
- SLC26A1 (solute carrier family 26 member 1): enables, IEA
